NPAS1 (neuronal PAS domain protein 1)
Homo sapiens, ChEA3 tissue library, osteoblast

Content: genes co-expressed with the factor in samples of this tissue

Co-expressed genes (299):
HSD17B6, ANKRD30BP1, CYP4F35P, TMEM255B, BANK1, RP11-757O6.6, CTSZ, AC145212.2, TRIM54, HOXC8, EGFLAM, NLRP1, TRPV2, MT-ND6, TNFSF18, MT-ND5, DHDDS, BMP8B, GBA1, HRK, ADGRE5, EFHD1, BACE2, SIL1, TANGO2,
RP11-803A13.1, FGF7P1, DNASE2, INA, KRTAP1-5, RHOT1P1, SYT12, NLRP10, HOXA1, MTND2P28, KCNS1, VPS53, DCSTAMP, NBEAP3, CCDC158, SPP1, MT-ND4, MRAS, ATP6V0A1, NBPF6, STAT1, NF1P11, CTLA4, MT-ATP6, HOXC9,
MYO1D, CCN6, RTL5, KCP, AQP1, PCED1B, LRRC32, CD4, SH3TC1, ILDR2, SH3BGR, DUXAP8, TEKT4P2, C3orf80, PLA2G5, PLBD2, CCDC188, RBM22P3, MT-ND4L, IQSEC2, RP11-34P13.15, NINJ2, SGIP1, DCDC2, ANKRD20A5P,
BHLHE41, CACNA2D1, ROS1, TIMM8AP1, APOL1, RP11-34P13.16, CTD-3162L10.5, CST6, ZNF365, EXTL1, NAGLU, ZNF600, AC145212.1, MED15P6, EGR2, HOXA7, SPAG17, CCND1, RENBP, CYSTM1, CHPF, UPP1, VAC14, DOCK10, HSPB7,
GAS6, RP11-798K23.5, TMEM150A, ITGA3, AL589743.1, KCTD13, TPP1, BMPER, ZNF23, FAM3C2P, TOM1L2, SNX18P26, STARD5, GLB1L, RP11-411B10.5, AC016582.2, HLA-DRB5, LYPD6B, SMPD1, TAOK3, FAM157A, SLC9A1, CD36, TMEM178B, AGAP12P,
CPNE7, KLHL2P1, ANKRD1, TPST2, GLB1L2, PCDHGA4, RP11-32B5.1, GMFG, HHIPL1, CRYM, TMEM120A, PLXNA3, DNASE1L1, SLC17A9, LLNLF-176F2.1, TMEM63B, CH507-42P11.8, CD74, MED15P7, RAB7A, RP11-240G22.1, HOXC4, CYCSP1, FRG1BP, ITGB2,
FICD, OOEP, CCDC9B, BLOC1S3, ZNF274, HLA-DRB1, SUPT6H, MPRIP, ZNF728, FRMD7, SKAP2, RP1-200G19.1, TPRG1L, LRRC43, MT-CO3, HLA-DRB7, CYB5R1, ATP10A, MAPRE3, AC024937.4, SDSL, CTD-2287O16.1, CARD9, KRT31, LCNL1,
CCN3, TMEM106A, FAM231D, RP11-274B21.2, CCDC89, FLVCR2, MAN1B1, KLKB1, RNF128, PLEKHA7, SELPLG, HLA-DPB1, RAB17, GALNT5, MTCO1P22, FERD3L, RPL36AP6, TMEM14DP, RP11-206L10.2, ZNF432, VEGFB, RP5-877J2.1, MFAP3L, NFASC, WWP2,
MAN2B2, PGAP6, CYTIP, HSPA12A, TMEM44, IBSP, KRTAP5-9, VN1R2, RP11-536C10.19, SLFNL1, AC092718.1, EEIG1, SPRR2D, DUXAP9, HLA-DRB8, RPS23P8, MMP24OS, RP11-535M15.2, RAI2, ALS2CL, HKDC1, LLNLF-173C4.1, ENPP5, MXRA5Y, ADAMTS14,
MT-ATP8, TRIM39, ZNF415, RP4-764D2.1, ADAMTS7, FST, HCG4, HLA-DPA1, CTSK, MTND6P4, AK5, CD80, ANKRD20A8P, RPL21P6, MAFIP, NRXN3, SIRT7, SLC22A23, MT-ND3, HAPLN3, KAAG1, RP11-309L24.4, SCUBE3, RP11-146E13.5, TEKT4,
BCO2, F2RL1, HOXC6, AC255093.2, CPED1, ADPRH, LAT, AMZ1, GAS7, TMEM127, RP11-274B21.4, MAST3, FAM117A, CYB5R3, IPO13, NPPA, PPIAP32, C5AR1, FGF5, GS1-124K5.12, RCN1P2, EPAS1, FCHSD1, FNIP2, ITPK1,
NDEL1, KIAA1549, PEA15, HEXA, GP5, AC114755.4, FADS3, SLC38A7, RP3-417G15.1, RFPL4AP3, NDST2, AKT1S1, LRRC2, DDAH1, COLGALT2, SLC49A3, MTATP6P1, ANKRD30B, IQCJ, RP11-274B21.3, AGAP6, AC008592.3, PCDHGA12, RPEP6
